GO term: regulation of bile acid secretion
Species: Bos taurus
Database: Gene Ontology annotations
Description: Any process that modulates the frequency, rate or extent of the controlled release of bile acid from a cell or a tissue.
Identifier: GO:0120188
Parent terms: is a regulation of organic acid transport; is a regulation of secretion
Regulates: regulates bile acid secretion
Child terms with annotated genes: positive regulation of bile acid secretion (1)
Aspect: biological process
Evidence codes: IEA electronic annotation; ISS sequence or structural similarity

Genes annotated directly (2):
- A0A3Q1M3R3: involved in, IEA
- CLDN2 (claudin 2): involved in, ISS

Further genes annotated to more specific terms (1):
- ABCB11 (ATP binding cassette subfamily B member 11)
